Compound: PD148081
Species: Homo sapiens
Database: Probes & Drugs

Targets (5):
- CASP6 (caspase 6): biochemical pActivity 5.05
- CTDSP1 (CTD small phosphatase 1): biochemical pActivity 5.16
- PTPN11 (protein tyrosine phosphatase non-receptor type 11): biochemical pActivity 5.41
- AMPC: biochemical pActivity 6.3
- DUSP3 (dual specificity phosphatase 3): biochemical pActivity 5.54
